Organism: Homo sapiens
Source: GTRD 20.06 (part 4 of 17)
Method: at least one ChIP-seq meta-cluster of the factor in the promoter, -1000 to +100 bp from the transcription start site

Bound genes, continued:
CENPV, CENPW, CENPX, CEP104, CEP112, CEP120, CEP126, CEP128, CEP131, CEP135, CEP15, CEP152, CEP162, CEP164, CEP164P1, CEP170, CEP170B, CEP19, CEP192, CEP192P1, CEP20, CEP250, CEP290, CEP295, CEP295NL,
CEP350, CEP41, CEP43, CEP44, CEP55, CEP57, CEP57L1, CEP63, CEP68, CEP70, CEP72, CEP76, CEP78, CEP83, CEP83-DT, CEP85, CEP85L, CEP89, CEP95, CEP97, CEPT1, CER1, CERCAM, CERK, CERKL,
CEROX1, CERS1, CERS2, CERS3, CERS4, CERS5, CERS6, CERS6-AS1, CERT1, CES1, CES2, CES3, CES4A, CES5A, CETN1, CETN2, CETN3, CETN3-AS1, CETP, CFAP100, CFAP100-DT, CFAP107, CFAP119, CFAP126, CFAP141,
CFAP144, CFAP157, CFAP161, CFAP184, CFAP184-OT1, CFAP20, CFAP206, CFAP20DC, CFAP20DC-AS1, CFAP210, CFAP221, CFAP251, CFAP263, CFAP276, CFAP298, CFAP298-TCP10L, CFAP299, CFAP300, CFAP36, CFAP410, CFAP418, CFAP418-AS1, CFAP43, CFAP44, CFAP45,
CFAP46, CFAP47, CFAP52, CFAP53, CFAP53P1, CFAP54, CFAP57, CFAP58, CFAP58-DT, CFAP61, CFAP65, CFAP65-AS1, CFAP68, CFAP69, CFAP69P1, CFAP70, CFAP73, CFAP74, CFAP77, CFAP90, CFAP91, CFAP92, CFAP95, CFAP95-DT, CFAP96,
CFAP97, CFAP97D1, CFAP97D2, CFAP99, CFB, CFD, CFDP1, CFH, CFHR3, CFHR4, CFHR5, CFI, CFL1, CFL1P1, CFL2, CFLAR, CFLAR-AS1, CFP, CFTR, CFTR-AS1, CFTR-AS2, CGA, CGB1, CGB2, CGB7,
CGGBP1, CGN, CGNL1, CGREF1, CGRRF1, CH25H, CHAC1, CHAC2, CHAD, CHADL, CHAF1A, CHAF1B, CHAMP1, CHAT, CHCHD1, CHCHD10, CHCHD2, CHCHD2P1, CHCHD2P11, CHCHD3, CHCHD4, CHCHD4P1, CHCHD4P5, CHCHD5, CHCHD6,
CHCHD7, CHCT1, CHD1, CHD1L, CHD2, CHD3, CHD4, CHD5, CHD6, CHD7, CHD8, CHD9, CHD9NB, CHDH, CHEK1, CHEK2, CHEK2P2, CHERP, CHFR, CHGA, CHGB, CHI3L1, CHI3L2, CHIA, CHIAP1,
CHIAP2, CHIC1, CHIC2, CHID1, CHILL1, CHIT1, CHKA, CHKB, CHKB-CPT1B, CHKB-DT, CHL1, CHL1-AS1, CHLSN, CHM, CHML, CHMP1A, CHMP1B, CHMP1B2P, CHMP2A, CHMP2B, CHMP3, CHMP3-AS1, CHMP4A, CHMP4B, CHMP4C,
CHMP5, CHMP6, CHMP7, CHN1, CHN2, CHODL, CHORDC1, CHP1, CHP2, CHPF, CHPF2, CHPT1, CHRAC1, CHRD, CHRDL1, CHRDL2, CHRM1, CHRM1-AS1, CHRM2, CHRM3, CHRM3-AS1, CHRM3-AS2, CHRM4, CHRM5, CHRNA1,
CHRNA2, CHRNA3, CHRNA4, CHRNA5, CHRNA6, CHRNA7, CHRNA9, CHRNB1, CHRNB2, CHRNB3, CHRNB4, CHRNE, CHRNG, CHROMR, CHST1, CHST10, CHST11, CHST12, CHST13, CHST14, CHST15, CHST2, CHST3, CHST4, CHST5,
CHST6, CHST7, CHST8, CHST9, CHSY1, CHSY3, CHTF18, CHTF8, CHTOP, CHUK, CHURC1, CHURC1-FNTB, CIAO1, CIAO2A, CIAO2B, CIAO3, CIAPIN1, CIART, CIB1, CIB2, CIB3, CIB4, CIBAR1, CIBAR1-DT, CIBAR2,
CIC, CICP12, CIDEA, CIDEB, CIDEC, CIDECP1, CIDECP2, CIITA, CILK1, CILP, CILP2, CIMAP1B, CIMAP1C, CIMAP1D, CIMAP2, CIMAP3, CIMIP1, CIMIP2A, CIMIP2B, CIMIP2C, CIMIP5, CIMIP6, CIMIP7, CINP, CIP2A,
CIPC, CIR1P1, CIR1P3, CIRBP, CIRBP-AS1, CIROP, CIROZ, CIRSR, CISD1, CISD2, CISD3, CISH, CISTR, CIT, CITED1, CITED2, CITED4, CIZ1, CKAP2, CKAP2-DT, CKAP2L, CKAP4, CKAP5, CKB, CKLF,
CKLF-CMTM1, CKM, CKMT2, CKMT2-AS1, CKS1B, CKS2, CLASP1, CLASP2, CLASRP, CLBA1, CLCA1, CLCA2, CLCA3P, CLCA4, CLCC1, CLCF1, CLCN1, CLCN2, CLCN3, CLCN3P1, CLCN4, CLCN5, CLCN6, CLCN7, CLCNKA,
CLCNKB, CLDN1, CLDN10, CLDN11, CLDN12, CLDN14, CLDN14-AS1, CLDN15, CLDN16, CLDN18, CLDN19, CLDN2, CLDN20, CLDN22, CLDN23, CLDN24, CLDN25, CLDN3, CLDN34, CLDN4, CLDN5, CLDN6, CLDN7, CLDN8, CLDND1,
CLDND1-AS1, CLDND2, CLEC10A, CLEC12A, CLEC12B, CLEC16A, CLEC18B, CLEC1A, CLEC1B, CLEC20A, CLEC2A, CLEC2B, CLEC2D, CLEC2L, CLEC3A, CLEC3B, CLEC4C, CLEC4D, CLEC4E, CLEC4F, CLEC4G, CLEC4OP, CLEC5A, CLEC6A, CLEC7A,
CLEC9A, CLECL1P, CLGN, CLHC1, CLIC1, CLIC2, CLIC3, CLIC4, CLIC5, CLIC6, CLINT1, CLIP1, CLIP2, CLIP3, CLIP4, CLK1, CLK2, CLK3, CLK4, CLLU1, CLLU1-AS1, CLMAT3, CLMB, CLMN, CLMP,
CLN3, CLN5, CLN6, CLN8, CLN8-AS1, CLNK, CLNS1A, CLOCK, CLP1, CLPB, CLPP, CLPS, CLPSL1, CLPSL2, CLPTM1, CLPTM1L, CLPTM1LP1, CLPX, CLRN1, CLRN2, CLRN3, CLSPN, CLSPN-AS1, CLSTN1, CLSTN2,
CLSTN3, CLTA, CLTB, CLTC, CLTCL1, CLTRN, CLU, CLUH, CLUHP3, CLUHP5, CLUHP6, CLUL1, CLVS1, CLVS2, CLXN, CLYBL, CLYBL-AS1, CLYBL-AS2, CMAHP, CMARR, CMAS, CMBL, CMC1, CMC1P2, CMC2,
CMC4, CMIP, CMKLR1, CMKLR2, CMPK1, CMPK2, CMTM1, CMTM2, CMTM3, CMTM4, CMTM5, CMTM6, CMTM7, CMTM8, CMTR1, CMTR2, CMYA5, CNBD1, CNBD2, CNBP, CNDP1, CNDP2, CNEP1R1, CNGA1, CNGA2,
CNGA3, CNGA4, CNGB1, CNGB3, CNIH1, CNIH2, CNIH3, CNIH3-AS2, CNIH4, CNKSR1, CNKSR2, CNKSR3, CNMD, CNN1, CNN2, CNN2P10, CNN2P6, CNN3, CNNM1, CNNM2, CNNM3, CNNM4, CNOT1, CNOT10, CNOT10-AS1,
CNOT11, CNOT12, CNOT2, CNOT3, CNOT4, CNOT4P1, CNOT6, CNOT6L, CNOT7, CNOT8, CNOT9, CNP, CNPPD1, CNPY1, CNPY2, CNPY3, CNPY4, CNR1, CNR2, CNRIP1, CNST, CNTD1, CNTF, CNTFR, CNTFR-AS1,
CNTLN, CNTN1, CNTN2, CNTN3, CNTN4, CNTN5, CNTN6, CNTNAP1, CNTNAP2, CNTNAP3, CNTNAP3B, CNTNAP3C, CNTNAP4, CNTNAP5, CNTNAP5-DT, CNTRL, CNTROB, COA1, COA3, COA4, COA5, COA6, COA6-AS1, COA7, COA8,
COASY, COBL, COBLL1, COBLP1, COCH, COCH-AS1, COG1, COG2, COG3, COG4, COG5, COG6, COG7, COG8, COIL, COL10A1, COL11A1, COL11A2, COL11A2P1, COL12A1, COL13A1, COL14A1, COL15A1, COL16A1, COL17A1,
COL18A1, COL18A1-AS1, COL18A1-AS2, COL19A1, COL1A1, COL1A2, COL20A1, COL21A1, COL22A1, COL23A1, COL24A1, COL25A1, COL25A1-DT, COL26A1, COL27A1, COL28A1, COL2A1, COL3A1, COL4A1, COL4A2, COL4A2-AS1, COL4A3, COL4A4, COL4A5, COL4A6,
COL5A1, COL5A2, COL5A3, COL6A1, COL6A2, COL6A4P1, COL6A5, COL7A1, COL8A1, COL8A2, COL9A1, COL9A2, COL9A3, COLCA1, COLEC10, COLEC11, COLEC12, COLGALT1, COLGALT2, COLQ, COMMD1, COMMD10, COMMD2, COMMD3, COMMD3-BMI1,
COMMD4, COMMD5, COMMD5P1, COMMD6, COMMD6P1, COMMD7, COMMD8, COMMD9, COMT, COMTD1, COP1, COP1P1, COPA, COPB1, COPB2, COPB2-DT, COPE, COPG1, COPG2, COPRS, COPS2, COPS3, COPS3P1, COPS4, COPS5,
COPS5P2, COPS6, COPS7A, COPS7B, COPS8, COPS8-DT, COPS8P3, COPS9, COPZ1, COPZ2, COQ10A, COQ10B, COQ2, COQ3, COQ4, COQ5, COQ6, COQ7, COQ7-DT, COQ8A, COQ8B, COQ9, CORIN, CORIN-AS1, CORO1A,
CORO1B, CORO1C, CORO2A, CORO2B, CORO6, CORO7, CORO7-PAM16, CORT, COSMOC, COTL1, COX10, COX10-DT, COX11, COX14, COX15, COX16, COX16P1, COX17, COX18, COX19, COX20, COX4I1, COX4I1P2, COX4I2, COX5A,
COX5B, COX5BP2, COX5BP8, COX6A1, COX6A1P6, COX6A1P7, COX6A2, COX6B1, COX6B1P6, COX6B2, COX6C, COX6CP13, COX6CP14, COX6CP18, COX6CP5, COX6CP7, COX7A2, COX7A2L, COX7B, COX7B2, COX7C, COX7CP4, COX8A, COX8C, COX8CP1,
COXFA4, COXFA4L2, COXFA4L3, COXFA4P4, CP, CPA1, CPA2, CPA3, CPA4, CPA5, CPA6, CPAMD8, CPAMD8P1, CPAP, CPB1, CPB2, CPB2-AS1, CPD, CPE, CPEB1, CPEB1-AS1, CPEB2, CPEB2-DT, CPEB3, CPEB4,
CPED1, CPLANE1, CPLANE2, CPLX1, CPLX2, CPLX3, CPM, CPN1, CPN2, CPNE1, CPNE2, CPNE3, CPNE4, CPNE5, CPNE6, CPNE7, CPNE8, CPNE9, CPOX, CPPED1, CPQ, CPS1, CPS1-IT1, CPSF1, CPSF1P1,
CPSF1P2, CPSF2, CPSF3, CPSF4, CPSF4L, CPSF6, CPSF7, CPT1A, CPT1B, CPT1C, CPT2, CPTP, CPVL, CPVL-AS2, CPXCR1, CPXM1, CPXM2, CPZ, CR1, CR1L, CR2, CR392039.4, CR936218.2, CRABP1, CRABP2,
CRACD, CRACDL, CRACR2A, CRACR2B, CRADD, CRAMP1, CRAT, CRAT37, CRB1, CRB2, CRB3, CRB3P1, CRBN, CRCP, CRCT1, CREB1, CREB3, CREB3L1, CREB3L2, CREB3L2-AS1, CREB3L3, CREB3L4, CREB5, CREBBP, CREBL2,
CREBRF, CREBZF, CREG1, CREG2, CRELD1, CRELD2, CREM, CRH, CRHBP, CRHR1, CRHR2, CRIM1, CRIM1-DT, CRIP2, CRIP3, CRIPT, CRIPTO, CRISP1, CRISP3, CRISPLD1, CRISPLD2, CRK, CRKL, CRLF1, CRLF2,
CRLF3, CRLS1, CRMP1, CRNKL1, CROCC, CROCCP1, CROCCP2, CROCCP3, CROT, CRP, CRPP1, CRPPA, CRPPA-AS1, CRTAC1, CRTAM, CRTAP, CRTC1, CRTC2, CRTC3, CRTC3-AS1, CRY1, CRY2, CRYAB, CRYBA1, CRYBA2,
CRYBB2, CRYBB2P1, CRYBB3, CRYBG1, CRYBG1-AS1, CRYBG2, CRYBG3, CRYGA, CRYGC, CRYGD, CRYGEP, CRYGGP, CRYGN, CRYGS, CRYL1, CRYM, CRYZ, CRYZL1, CRYZL2P, CRYZL2P-SEC16B, CS, CSAD, CSAG1, CSAG4, CSDC2,
CSDE1, CSE1L, CSE1L-DT, CSF1, CSF1R, CSF2, CSF2RA, CSF2RB, CSF3, CSF3R, CSGALNACT1, CSGALNACT1-AS1, CSGALNACT2, CSGALNACT2-DT, CSGALNACT2P1, CSH1, CSH2, CSHL1, CSK, CSKMT, CSMD1, CSMD2, CSMD2-AS1, CSMD3, CSN1S1,
CSN1S2AP, CSNK1A1, CSNK1A1L, CSNK1A1P1, CSNK1D, CSNK1E, CSNK1G1, CSNK1G2, CSNK1G2-AS1, CSNK1G3, CSNK2A1, CSNK2A2, CSNK2A3, CSNK2B, CSP2, CSPG4, CSPG4P13, CSPG5, CSPP1, CSRNP1, CSRNP2, CSRNP3, CSRP1, CSRP1-AS1, CSRP2,
CSRP3, CST1, CST11, CST12P, CST13P, CST2, CST4, CST5, CST6, CST7, CST9, CST9LP2, CSTB, CSTBP1, CSTF1, CSTF2, CSTF2T, CSTF3, CSTF3-DT, CSTP2, CSTPP1, CT45A1, CT45A10, CT45A11P, CT47C1,
CT55, CT55P2, CT62, CT66, CT69, CT70, CT75, CT83, CTAGE1, CTAGE10P, CTAGE11P, CTAGE12P, CTAGE13P, CTAGE14P, CTAGE16P, CTAGE3P, CTAGE7P, CTAGE9, CTB-1I21.1, CTB-30L5.1, CTBP1, CTBP1-AS, CTBP1-DT, CTBP2, CTBP2P4,
CTBS, CTC1, CTCF, CTCFL, CTDNEP1, CTDP1, CTDP1-DT, CTDSP1, CTDSP2, CTDSPL, CTDSPL2, CTF1, CTF2P, CTH, CTHRC1, CTIF, CTLA4, CTNNA1, CTNNA1-AS1, CTNNA2, CTNNA3, CTNNAL1, CTNNB1, CTNNBIP1, CTNNBIP1-AS1,
CTNNBL1, CTNND1, CTNND2, CTNS, CTPS1, CTPS2, CTR9, CTRB1, CTRB2, CTRC, CTSA, CTSB, CTSC, CTSD, CTSE, CTSF, CTSH, CTSK, CTSL, CTSL3P, CTSO, CTSS, CTSV, CTSW, CTSZ,
CTTN, CTTNBP2, CTTNBP2NL, CTU1, CTU2, CTXN1, CTXN2, CTXN3, CTXND1, CTXND2, CU104787.1, CUBN, CUBNP3, CUEDC1, CUEDC2, CUL1, CUL2, CUL3, CUL4A, CUL4B, CUL5, CUL7, CUL9, CUPIN1P, CUTA,
CUTALP, CUTC, CUX1, CUX2, CUZD1, CWC15, CWC22, CWC25, CWC27, CWF19L1, CWF19L2, CWH43, CX3CL1, CX3CR1, CXADR, CXCL1, CXCL10, CXCL11, CXCL12, CXCL13, CXCL14, CXCL16, CXCL17, CXCL2, CXCL3,
CXCL5, CXCL6, CXCL8, CXCL9, CXCR1, CXCR2, CXCR4, CXCR5, CXCR6, CXorf38, CXorf58, CXorf65, CXorf66, CXXC1, CXXC4, CXXC4-AS1, CXXC5, CXXC5-AS1, CYB561, CYB561A3, CYB561D1, CYB561D2, CYB5A, CYB5B, CYB5D1,
CYB5D2, CYB5R1, CYB5R2, CYB5R3, CYB5R4, CYB5R5, CYBA, CYBB, CYBC1, CYC1, CYCS, CYCSP2, CYCSP42, CYCSP5, CYCSP52, CYCSP55, CYCSP56, CYCTP, CYFIP1, CYFIP2, CYGB, CYKILR, CYLC2, CYLD, CYLD-AS1,
CYLD-AS2, CYMP, CYP11A1, CYP11B1, CYP11B2, CYP17A1, CYP17A1-AS1, CYP19A1, CYP1A1, CYP1A2, CYP1B1, CYP1B1-AS1, CYP20A1, CYP21A1P, CYP21A2, CYP24A1, CYP26A1, CYP26B1, CYP26C1, CYP27A1, CYP27B1, CYP27C1, CYP2A6, CYP2A7P1, CYP2AB1P,
CYP2AC1P, CYP2B6, CYP2B7P, CYP2C18, CYP2C19, CYP2C23P, CYP2C56P, CYP2C58P, CYP2C61P, CYP2C8, CYP2C9, CYP2D6, CYP2E1, CYP2F1, CYP2J2, CYP2R1, CYP2S1, CYP2T1P, CYP2T3P, CYP2U1, CYP2U1-AS1, CYP2W1, CYP39A1, CYP3A43, CYP3A5,
CYP3A51P, CYP3A7, CYP46A1, CYP4A11, CYP4A27P, CYP4A44P, CYP4B1, CYP4F11, CYP4F12, CYP4F2, CYP4F22, CYP4F26P, CYP4F27P, CYP4F29P, CYP4F3, CYP4F32P, CYP4F33P, CYP4F35P, CYP4F36P, CYP4F8, CYP4V2, CYP4X1, CYP4Z1, CYP4Z2P, CYP51A1,
CYP51A1-AS1, CYP7A1, CYP7B1, CYP8B1, CYREN, CYRIA, CYRIB, CYS1, CYSLTR1, CYSLTR2, CYSRT1, CYSTM1, CYTH1, CYTH1P1, CYTH2, CYTH3, CYTH4, CYTIP, CYTL1, CYTOR, CYYR1, CYYR1-AS1, CZIB, CZIB-DT, D2HGDH,
DAAM1, DAAM2, DAAM2-AS1, DAB1, DAB1-AS1, DAB2, DAB2IP, DACH1, DACH2, DACT1, DACT2, DACT3, DACT3-AS1, DAD1, DAG1, DAGLA, DAGLB, DALRD3, DANCR, DAND5, DANT2, DAO, DAOA, DAP, DAP-DT,
DAP3, DAPK1, DAPK1-IT1, DAPK2, DAPK3, DAPL1, DAPP1, DARS1, DARS1-AS1, DARS2, DAW1, DAXX, DAZAP1, DAZAP2, DAZL, DBF4, DBF4B, DBF4P2, DBF4P3, DBI, DBIL5P, DBN1, DBNDD1, DBNDD2, DBNL,
DBP, DBR1, DBT, DBX1, DBX2, DCAF1, DCAF10, DCAF11, DCAF12, DCAF13, DCAF13P1, DCAF15, DCAF16, DCAF17, DCAF4, DCAF4L2, DCAF5, DCAF6, DCAF7, DCAF8, DCAF8-DT, DCAF8L1, DCAF8L2, DCAKD, DCANP1,
DCBLD1, DCBLD2, DCC, DCD, DCDC1, DCDC2, DCDC2B, DCDC2C, DCHS2, DCK, DCLK1, DCLK2, DCLK3, DCLRE1A, DCLRE1B, DCLRE1C, DCN, DCP1A, DCP1B, DCP2, DCPH1, DCPS, DCST1, DCST2, DCSTAMP,
DCTD, DCTN1, DCTN2, DCTN3, DCTN4, DCTN5, DCTN6, DCTN6-DT, DCTPP1, DCUN1D1, DCUN1D2, DCUN1D3, DCUN1D4, DCUN1D5, DCXR, DCXR-DT, DDA1, DDAH1, DDAH2, DDB1, DDB2, DDC, DDC-AS1, DDERMMAL, DDHD1,
DDHD1-DT, DDHD2, DDI2, DDIAS, DDIT3, DDIT4, DDIT4-AS1, DDIT4L, DDIT4L-AS1, DDN, DDN-AS1, DDO, DDOST, DDR1, DDR2, DDRGK1, DDT, DDTP1, DDX1, DDX10, DDX10P1, DDX10P2, DDX11, DDX11-AS1, DDX11L10,
DDX11L17, DDX11L2, DDX11L5, DDX12B, DDX17, DDX18, DDX18P3, DDX19A, DDX19A-DT, DDX19B, DDX20, DDX20P1, DDX21, DDX23, DDX24, DDX25, DDX27, DDX28, DDX31, DDX39A, DDX39B, DDX39B-AS1, DDX39BP2, DDX3P2, DDX3X,
DDX3Y, DDX4, DDX41, DDX42, DDX43, DDX43P2, DDX43P3, DDX46, DDX47, DDX49, DDX5, DDX50, DDX51, DDX52, DDX53, DDX54, DDX55, DDX55P1, DDX56, DDX59, DDX59-AS1, DDX5P1, DDX6, DDX60, DDX60L,
DEAF1, DECR1, DECR2, DEDD, DEDD2, DEF6, DEF8, DEFA11P, DEFA7P, DEFA8P, DEFA9P, DEFB1, DEFB104A, DEFB108B, DEFB108F, DEFB109F, DEFB112, DEFB113, DEFB114, DEFB118, DEFB121, DEFB122, DEFB123, DEFB124, DEFB125,
DEFB126, DEFB129, DEFB130C, DEFB130D, DEFB131A, DEFB131B, DEFB132, DEFB133, DEFB134, DEGS1, DEGS2, DEK, DELE1, DELEC1, DEMA1, DENND10, DENND11, DENND1A, DENND1B, DENND1C, DENND2A, DENND2B, DENND2C, DENND2D, DENND3,
DENND3-AS1, DENND4A, DENND4B, DENND4C, DENND5A, DENND5B, DENND5B-AS1, DENND6A, DENND6A-DT, DENND6B, DENR, DEPDC1, DEPDC1-AS1, DEPDC1B, DEPDC4, DEPDC5, DEPDC7, DEPP1, DEPTOR, DERA, DERL1, DERL2, DERL3, DES, DESI1,
DESI2, DET1, DEUP1, DEXI, DFFA, DFFB, DFFBP1, DGAT1, DGAT2, DGAT2-DT, DGAT2L7P, DGCR10, DGCR11, DGCR2, DGCR5, DGCR5-1, DGCR6L, DGCR8, DGKA, DGKB, DGKD, DGKE, DGKG, DGKH, DGKI,
DGKK, DGKQ, DGKZ, DGLUCY, DGUOK, DGUOK-AS1, DHCR24, DHCR7, DHCR7-DT, DHDDS, DHDH, DHFR, DHFR2, DHH-AS1, DHODH, DHPS, DHRS1, DHRS11, DHRS12, DHRS13, DHRS2, DHRS3, DHRS4, DHRS4-AS1, DHRS4L1,
DHRS4L2, DHRS7, DHRS7B, DHRS7C, DHRS9, DHTKD1, DHX15, DHX16, DHX29, DHX30, DHX32, DHX33, DHX34, DHX35, DHX36, DHX37, DHX38, DHX40, DHX40P1, DHX57, DHX58, DHX8, DHX9, DIABLO, DIAPH1,
DIAPH1-AS1, DIAPH2, DIAPH2-AS1, DIAPH3, DIAPH3-AS1, DICER1, DICER1-AS1, DIDO1, DIMT1, DIMT1P1, DIO1, DIO2, DIO2-AS1, DIO3, DIO3OS, DIP2A, DIP2A-IT1, DIP2B, DIP2C, DIP2C-AS1, DIP2C-AS2, DIPK1A, DIPK1B, DIPK1C, DIPK2A,
DIPK2B, DIRAS1, DIRAS2, DIRAS3, DIRC3, DIS3, DIS3L, DIS3L-AS1, DIS3L2, DIS3L2P1, DISC1, DISP1, DISP2, DISP3, DIXDC1, DKC1, DKFZP434A062, DKK1, DKK2, DKK3, DKK4, DKKL1, DLAT, DLC1, DLD,
DLEC1, DLEC1P1, DLEU1-AS1, DLEU2, DLG1, DLG1-AS1, DLG2, DLG3, DLG3-AS1, DLG4, DLG5, DLGAP1, DLGAP1-AS4, DLGAP1-AS6, DLGAP2, DLGAP3, DLGAP4, DLGAP4-AS1, DLGAP5, DLK1, DLK2, DLL1, DLL3, DLL4, DLST,
DLX1, DLX2, DLX2-DT, DLX3, DLX4, DLX5, DLX6, DMAC1, DMAC2, DMAC2L, DMAP1, DMBT1, DMBT1L1, DMBX1, DMC1, DMD, DMGDH, DMKN, DMP1, DMP1-AS1, DMPK, DMRT1, DMRT2, DMRT3, DMRTA1,
DMRTA2, DMRTB1, DMRTC2, DMTF1, DMTF1-AS1, DMTN, DMWD, DMXL1, DMXL2, DNA2, DNAAF1, DNAAF10, DNAAF11, DNAAF19, DNAAF2, DNAAF3, DNAAF3-AS1, DNAAF4, DNAAF4-CCPG1, DNAAF5, DNAAF6, DNAAF8, DNAAF9, DNAH1, DNAH10,
DNAH11, DNAH12, DNAH14, DNAH17, DNAH2, DNAH3, DNAH5, DNAH6, DNAH7, DNAH8, DNAH9, DNAI1, DNAI2, DNAI3, DNAI4, DNAI7, DNAJA1, DNAJA1P1, DNAJA1P4, DNAJA2, DNAJA2-DT, DNAJA3, DNAJA4, DNAJA4-DT, DNAJB1,
DNAJB11, DNAJB12, DNAJB13, DNAJB14, DNAJB1P2, DNAJB2, DNAJB3, DNAJB4, DNAJB5, DNAJB5-DT, DNAJB6, DNAJB6P1, DNAJB6P5, DNAJB6P6, DNAJB6P7, DNAJB6P8, DNAJB7, DNAJB8, DNAJB8-AS1, DNAJB9, DNAJC1, DNAJC10, DNAJC11, DNAJC12, DNAJC13,
DNAJC14, DNAJC16, DNAJC17, DNAJC18, DNAJC19, DNAJC19P2, DNAJC19P4, DNAJC2, DNAJC21, DNAJC22, DNAJC24, DNAJC25, DNAJC25-GNG10, DNAJC27, DNAJC27-AS1, DNAJC28, DNAJC3, DNAJC3-DT, DNAJC30, DNAJC4, DNAJC5, DNAJC5B, DNAJC5G, DNAJC6, DNAJC7,
DNAJC8, DNAJC9, DNAJC9-AS1, DNAL1, DNAL4, DNALI1, DNASE1, DNASE1L1, DNASE1L2, DNASE1L3, DNASE2, DNASE2B, DND1, DNER, DNHD1, DNLZ, DNM1, DNM1L, DNM1P33, DNM1P46, DNM1P47, DNM1P49, DNM2, DNM3, DNM3-IT1,
DNMBP, DNMBP-AS1, DNMT1, DNMT3A, DNMT3B, DNPEP, DNPEP-AS1, DNPH1, DNTT, DNTTIP1, DNTTIP2, DOC2A, DOC2B, DOCK1, DOCK10, DOCK11, DOCK11P1, DOCK2, DOCK3, DOCK4, DOCK4-AS1, DOCK5, DOCK6, DOCK7, DOCK7-DT,
DOCK8, DOCK8-AS1, DOCK9, DOHH, DOK1, DOK2, DOK3, DOK4, DOK5, DOK6, DOK7, DOLK, DOLPP1, DONSON, DOP1A, DOP1B, DORIP1, DOT1L, DPAGT1, DPCD, DPEP1, DPEP2, DPEP3, DPF1, DPF2,
DPF3, DPH1, DPH2, DPH3, DPH3P2, DPH5, DPH5-DT, DPH6, DPH6-DT, DPH7, DPM1, DPM2, DPM3, DPP10, DPP10-AS1, DPP10-AS3, DPP3, DPP3P2, DPP4, DPP6, DPP7, DPP8, DPP9, DPPA2, DPPA2P1,
DPPA3P12, DPPA3P3, DPPA3P6, DPPA3P7, DPPA3P8, DPPA3P9, DPPA4, DPPA4P2, DPPA5, DPRXP2, DPRXP6, DPY19L1, DPY19L2, DPY19L2P1, DPY19L2P2, DPY19L2P3, DPY19L2P4, DPY19L2P5, DPY19L3, DPY19L3-DT, DPY19L4, DPY19L4P1, DPY19L4P2, DPY30, DPYD,
DPYD-AS1, DPYD-AS2, DPYS, DPYSL2, DPYSL3, DPYSL4, DPYSL5, DQX1, DR1, DRAM1, DRAM2, DRAP1, DRAXIN, DRC1, DRC10, DRC11, DRC11L, DRC12, DRC2, DRC3, DRC4, DRC5, DRC7, DRC8, DRC9,
DRD1, DRD2, DRD3, DRD4, DRG1, DRG1P2, DRG2, DRGX, DRICH1, DROSHA, DRP2, DSC1, DSC2, DSC3, DSCAM, DSCAM-AS1, DSCAM-IT1, DSCAML1, DSCC1, DSCR10, DSCR4, DSCR8, DSCR9, DSE, DSEL,
DSEL-AS1, DSG1, DSG1-AS1, DSG2, DSG2-AS1, DSG4, DSN1, DSP, DSP-AS1, DSPP, DST, DSTN, DSTNP2, DSTNP3, DSTYK, DTD1, DTD1-AS1, DTD2, DTHD1, DTL, DTNA, DTNA-AS1, DTNB, DTNBP1, DTWD1,
DTWD1P1, DTWD2, DTX1, DTX2P1-UPK3BP1-PMS2P11, DTX3, DTX3L, DTX4, DTYMK, DUBR, DUOX1, DUOX2, DUOXA1, DUOXA2, DUS1L, DUS2, DUS3L, DUS4L, DUSP1, DUSP10, DUSP11, DUSP12, DUSP12P1, DUSP13B, DUSP14, DUSP15,
DUSP16, DUSP18, DUSP19, DUSP2, DUSP21, DUSP22, DUSP23, DUSP26, DUSP28, DUSP29, DUSP3, DUSP4, DUSP5, DUSP6, DUSP7, DUSP8, DUSP9, DUT, DUT-AS1, DUTP3, DUTP4, DUTP6, DUX4L16, DUX4L17, DUX4L18,
DUX4L26, DUX4L27, DUX4L32, DUX4L34, DUX4L35, DUX4L37, DUX4L45, DUX4L47, DUXA, DUXAP1, DUXAP11, DVL1, DVL2, DVL3, DXO, DYDC1, DYDC2, DYM, DYNAPP2, DYNC1H1, DYNC1I1, DYNC1I2, DYNC1LI1, DYNC1LI2, DYNC1LI2-DT,
DYNC2H1, DYNC2I1, DYNC2I2, DYNC2LI1, DYNLL1, DYNLL1P6, DYNLL2, DYNLL2-DT, DYNLRB1, DYNLRB2, DYNLT1, DYNLT2, DYNLT2B, DYNLT3, DYNLT4, DYNLT5, DYRK1A, DYRK1B, DYRK2, DYRK3, DYRK3-AS1, DYRK4, DYSF, DYTN, DZANK1,
DZIP1, DZIP1L, DZIP3, E2F1, E2F2, E2F3, E2F4, E2F5, E2F6, E2F7, E2F8, E4F1, EAF1, EAF2, EAPP, EARS2, EBAG9, EBAG9P1, EBF1, EBF2, EBF3, EBF4, EBI3, EBLN3P, EBNA1BP2,
EBP, EBPL, ECD, ECE1, ECE2, ECEL1, ECEL1P2, ECH1, ECHDC1, ECHDC2, ECHDC3, ECHS1, ECI1, ECI1-AS1, ECI2, ECI2-DT, ECM1P2, ECM2, ECPAS, ECRG4, ECSIT, ECT2, ECT2L, EDA, EDA2R,
EDAR, EDARADD, EDC3, EDC4, EDDM13, EDDM3B, EDEM1, EDEM2, EDEM3, EDF1, EDIL3, EDIL3-DT, EDN1, EDN2, EDN3, EDNRA, EDNRB, EDRF1, EDRF1-AS1, EDRF1-DT, EEA1, EED, EEF1A1, EEF1A1P10, EEF1A1P16,
EEF1A1P17, EEF1A1P20, EEF1A1P23, EEF1A1P24, EEF1A1P25, EEF1A1P26, EEF1A1P3, EEF1A1P31, EEF1A1P35, EEF1A1P36, EEF1A1P39, EEF1A1P4, EEF1A1P42, EEF1A1P45, EEF1A1P47, EEF1A1P49, EEF1A2, EEF1AKMT1, EEF1AKMT2, EEF1AKMT3, EEF1B2, EEF1B2P2, EEF1B2P3, EEF1B2P5, EEF1B2P7,
EEF1B2P8, EEF1D, EEF1DP1, EEF1DP2, EEF1DP4, EEF1DP5, EEF1DP7, EEF1DP8, EEF1E1, EEF1G, EEF1GP4, EEF1GP6, EEF2, EEF2K, EEF2KMT, EEFSEC, EEIG1, EEIG2, EEPD1, EFCAB10, EFCAB10-AS1, EFCAB11, EFCAB12, EFCAB13, EFCAB14,
EFCAB14-AS1, EFCAB3, EFCAB5, EFCAB6, EFCAB6-DT, EFCAB7, EFCAB8, EFCAB9, EFCC1, EFEMP1, EFEMP2, EFHB, EFHC1, EFHC2, EFHD1, EFHD2, EFL1, EFNA1, EFNA2, EFNA3, EFNA4, EFNA4-EFNA3, EFNA5, EFNB1, EFNB2,
EFNB3, EFR3A, EFR3B, EFS, EFTUD2, EGF, EGFL6, EGFL7, EGFL8, EGFLAM, EGFLAM-AS4, EGFLAM-AS5, EGFR, EGFR-AS1, EGILA, EGLN1, EGLN2, EGLN3, EGOT, EGR1, EGR2, EGR3, EGR4, EHBP1, EHBP1-AS1,
EHBP1L1, EHD1, EHD2, EHD3, EHD4, EHD4-AS1, EHF, EHHADH, EHHADH-AS1, EHMT1, EHMT2, EHMT2-AS1, EI24, EI24P1, EI24P6, EID1, EID2, EID2B, EID3, EIF1, EIF1AD, EIF1AX, EIF1AX-AS1, EIF1AXP2, EIF1AY,
EIF1B, EIF1P4, EIF1P5, EIF2A, EIF2AK1, EIF2AK2, EIF2AK3, EIF2AK3-AS1, EIF2AK3-DT, EIF2AK4, EIF2AP1, EIF2AP2, EIF2AP3, EIF2AP4, EIF2B1, EIF2B2, EIF2B3, EIF2B4, EIF2B5, EIF2D, EIF2S1, EIF2S2, EIF2S3, EIF2S3B, EIF2S3P1,
EIF3A, EIF3B, EIF3D, EIF3E, EIF3EP3, EIF3EP4, EIF3F, EIF3FP3, EIF3G, EIF3H, EIF3I, EIF3J, EIF3J-DT, EIF3K, EIF3KP1, EIF3L, EIF3LP2, EIF3LP3, EIF3M, EIF4A1, EIF4A1P10, EIF4A1P12, EIF4A1P6, EIF4A1P7, EIF4A2,
EIF4A2P4, EIF4A2P5, EIF4A3, EIF4B, EIF4BP2, EIF4BP3, EIF4E, EIF4E1B, EIF4E2, EIF4E2P1, EIF4E3, EIF4EBP1, EIF4EBP2, EIF4EBP3, EIF4ENIF1, EIF4EP4, EIF4G1, EIF4G2, EIF4G3, EIF4H, EIF5, EIF5A, EIF5A2, EIF5B, EIF6,
EIPR1, ELAC1, ELAC2, ELANE, ELAPOR1, ELAPOR2, ELAVL1, ELAVL2, ELAVL3, ELAVL4, ELF1, ELF2, ELF3, ELF4, ELF5, ELFN1, ELFN1-AS1, ELFN2, ELK1, ELK1P1, ELK2AP, ELK3, ELK4, ELL, ELL2,
ELL2P3, ELL3, ELMO1, ELMO2, ELMO2P1, ELMO3, ELMOD1, ELMOD2, ELMOD3, ELN, ELN-AS1, ELOA, ELOA-AS1, ELOA2, ELOA3D, ELOAP1, ELOB, ELOBP1, ELOBP2, ELOBP3, ELOBP4, ELOC, ELOCP18, ELOCP23, ELOCP24,
ELOF1, ELOVL1, ELOVL2, ELOVL2-AS1, ELOVL3, ELOVL4, ELOVL5, ELOVL6, ELOVL7, ELP1, ELP2, ELP3, ELP4, ELP4-AS1, ELP5, ELP6, ELSPBP1, EMB, EMBP1, EMC1, EMC1-AS1, EMC10, EMC2, EMC3, EMC4,
EMC6, EMC7, EMC8, EMC9, EMCN, EMD, EME1, EME2, EMG1, EMG1-1, EMID1, EMILIN1, EMILIN2, EMILIN3, EML1, EML2, EML2-AS1, EML3, EML4, EML4-AS1, EML5, EML6, EMP1, EMP2, EMP3,
EMSY, EMSY-DT, EMX1, EMX2, EMX2OS, EN1, EN2, EN2-DT, ENAH, ENAHP1, ENAM, ENC1, ENDOD1, ENDOG, ENDOU, ENDOV, ENG, ENGASE, ENHO, ENKD1, ENKUR, ENO1, ENO1-AS1, ENO1P1, ENO2,
ENO3, ENO4, ENOPH1, ENOSF1, ENOX1, ENOX2, ENPEP, ENPP1, ENPP2, ENPP3, ENPP4, ENPP5, ENPP6, ENPP7, ENPP7P10, ENPP7P2, ENPP7P4, ENPP7P8, ENPP7P9, ENSA, ENSAP1, ENSG00000004866, ENSG00000063587, ENSG00000064489, ENSG00000069712,
ENSG00000073905, ENSG00000093100, ENSG00000100101, ENSG00000103200, ENSG00000103472, ENSG00000103832, ENSG00000105793, ENSG00000105889, ENSG00000105988, ENSG00000106540, ENSG00000108442, ENSG00000108516, ENSG00000108958, ENSG00000111671, ENSG00000111780, ENSG00000111850, ENSG00000112541, ENSG00000114374, ENSG00000115239, ENSG00000115934, ENSG00000116652, ENSG00000116957, ENSG00000118976, ENSG00000119660, ENSG00000119812,
ENSG00000120341, ENSG00000120709, ENSG00000121388, ENSG00000122043, ENSG00000122872, ENSG00000123870, ENSG00000124097, ENSG00000124224, ENSG00000124593, ENSG00000125385, ENSG00000125514, ENSG00000125695, ENSG00000126861, ENSG00000128438, ENSG00000128692, ENSG00000130703, ENSG00000131152, ENSG00000131982, ENSG00000132204, ENSG00000132832, ENSG00000133808, ENSG00000133961, ENSG00000136315, ENSG00000137843, ENSG00000139323,
ENSG00000139656, ENSG00000140650, ENSG00000141858, ENSG00000141979, ENSG00000144158, ENSG00000144455, ENSG00000144785, ENSG00000145075, ENSG00000145391, ENSG00000145835, ENSG00000145979, ENSG00000146147, ENSG00000146521, ENSG00000148362, ENSG00000149557, ENSG00000150076, ENSG00000150526, ENSG00000150732, ENSG00000151067, ENSG00000151327, ENSG00000151611, ENSG00000152926, ENSG00000154874, ENSG00000155070, ENSG00000156273,
ENSG00000157306, ENSG00000158169, ENSG00000158482, ENSG00000158747, ENSG00000159216, ENSG00000159239, ENSG00000159247, ENSG00000159712, ENSG00000162685, ENSG00000162840, ENSG00000163156, ENSG00000163602, ENSG00000164053, ENSG00000164393, ENSG00000164616, ENSG00000165121, ENSG00000166104, ENSG00000166272, ENSG00000166693, ENSG00000166748, ENSG00000166848, ENSG00000167459, ENSG00000167774, ENSG00000167807, ENSG00000168122,
ENSG00000168630, ENSG00000168746, ENSG00000168852, ENSG00000169075, ENSG00000169084, ENSG00000169093, ENSG00000169253, ENSG00000170089, ENSG00000170409, ENSG00000170647, ENSG00000170919, ENSG00000171483, ENSG00000171570, ENSG00000171714, ENSG00000172014, ENSG00000172186, ENSG00000172799, ENSG00000172912, ENSG00000172971, ENSG00000172974, ENSG00000173366, ENSG00000173867, ENSG00000174028, ENSG00000174325, ENSG00000174408,
ENSG00000174495, ENSG00000174678, ENSG00000174680, ENSG00000174715, ENSG00000174840, ENSG00000174912, ENSG00000175170, ENSG00000175741, ENSG00000175841, ENSG00000176007, ENSG00000176043, ENSG00000176124, ENSG00000176222, ENSG00000176243, ENSG00000176289, ENSG00000176343, ENSG00000176510, ENSG00000176654, ENSG00000176659, ENSG00000176700, ENSG00000176812, ENSG00000176857, ENSG00000176912, ENSG00000176933, ENSG00000176998,
ENSG00000177173, ENSG00000177261, ENSG00000177337, ENSG00000177418, ENSG00000177447, ENSG00000177738, ENSG00000177770, ENSG00000177776, ENSG00000177803, ENSG00000177822, ENSG00000177855, ENSG00000178130, ENSG00000178146, ENSG00000178457, ENSG00000178458, ENSG00000178503, ENSG00000178596, ENSG00000178636, ENSG00000178654, ENSG00000178660, ENSG00000178734, ENSG00000178836, ENSG00000178882, ENSG00000179038, ENSG00000179082,
ENSG00000179101, ENSG00000179141, ENSG00000179277, ENSG00000179342, ENSG00000179362, ENSG00000179420, ENSG00000179899, ENSG00000179967, ENSG00000179979, ENSG00000179994, ENSG00000180015, ENSG00000180019, ENSG00000180071, ENSG00000180105, ENSG00000180189, ENSG00000180221, ENSG00000180385, ENSG00000180389, ENSG00000180581, ENSG00000180610, ENSG00000180803, ENSG00000180867, ENSG00000181101, ENSG00000181135, ENSG00000181222,
ENSG00000181227, ENSG00000181355, ENSG00000181511, ENSG00000181741, ENSG00000181819, ENSG00000181977, ENSG00000182000, ENSG00000182057, ENSG00000182109, ENSG00000182230, ENSG00000182257, ENSG00000182347, ENSG00000182351, ENSG00000182621, ENSG00000182625, ENSG00000182722, ENSG00000182814, ENSG00000182912, ENSG00000182921, ENSG00000183022, ENSG00000183055, ENSG00000183122, ENSG00000183148, ENSG00000183239, ENSG00000183308,
ENSG00000183432, ENSG00000183514, ENSG00000183586, ENSG00000183663, ENSG00000183674, ENSG00000183688, ENSG00000183911, ENSG00000183929, ENSG00000184012, ENSG00000184068, ENSG00000184188, ENSG00000184220, ENSG00000184303, ENSG00000184414, ENSG00000184523, ENSG00000184844, ENSG00000185031, ENSG00000185074, ENSG00000185087, ENSG00000185168, ENSG00000185221, ENSG00000185607, ENSG00000185638, ENSG00000185641, ENSG00000185834,
ENSG00000185960, ENSG00000186047, ENSG00000186076, ENSG00000186152, ENSG00000186184, ENSG00000186301, ENSG00000186369, ENSG00000186448, ENSG00000186466, ENSG00000186493, ENSG00000186543, ENSG00000186676, ENSG00000186743, ENSG00000186854, ENSG00000186940, ENSG00000187172, ENSG00000187534, ENSG00000187536, ENSG00000187653, ENSG00000187695, ENSG00000187762, ENSG00000187812, ENSG00000187870, ENSG00000187988, ENSG00000188002,
ENSG00000188086, ENSG00000188185, ENSG00000188223, ENSG00000188280, ENSG00000188365, ENSG00000188459, ENSG00000188460, ENSG00000188477, ENSG00000188646, ENSG00000188707, ENSG00000188765, ENSG00000188801, ENSG00000188831, ENSG00000188850, ENSG00000188985, ENSG00000189348, ENSG00000196096, ENSG00000196114, ENSG00000196205, ENSG00000196242, ENSG00000196295, ENSG00000196301, ENSG00000196383, ENSG00000196390, ENSG00000196395,
ENSG00000196433, ENSG00000196564, ENSG00000196593, ENSG00000196605, ENSG00000196656, ENSG00000196741, ENSG00000196826, ENSG00000196933, ENSG00000196951, ENSG00000197038, ENSG00000197099, ENSG00000197182, ENSG00000197214, ENSG00000197376, ENSG00000197445, ENSG00000197536, ENSG00000197582, ENSG00000197670, ENSG00000197692, ENSG00000197744, ENSG00000197815, ENSG00000197912, ENSG00000197943, ENSG00000197991, ENSG00000198022,
ENSG00000198106, ENSG00000198134, ENSG00000198211, ENSG00000198277, ENSG00000198454, ENSG00000198526, ENSG00000198580, ENSG00000198658, ENSG00000198738, ENSG00000198788, ENSG00000198948, ENSG00000199218, ENSG00000199415, ENSG00000199420, ENSG00000199480, ENSG00000199523, ENSG00000199622, ENSG00000199640, ENSG00000199730, ENSG00000199815, ENSG00000199831, ENSG00000199878, ENSG00000199880, ENSG00000199927, ENSG00000199975,
ENSG00000200084, ENSG00000200198, ENSG00000200243, ENSG00000200304, ENSG00000200379, ENSG00000200385, ENSG00000200475, ENSG00000200488, ENSG00000200570, ENSG00000200708, ENSG00000200783, ENSG00000200814, ENSG00000200890, ENSG00000200895, ENSG00000201010, ENSG00000201078, ENSG00000201423, ENSG00000201533, ENSG00000201581, ENSG00000201583, ENSG00000201592, ENSG00000201600, ENSG00000201628, ENSG00000201827, ENSG00000201882,
ENSG00000201912, ENSG00000201931, ENSG00000202093, ENSG00000202099, ENSG00000202187, ENSG00000202217, ENSG00000202249, ENSG00000202260, ENSG00000202360, ENSG00000202415, ENSG00000203307, ENSG00000203321, ENSG00000203363, ENSG00000203387, ENSG00000203397, ENSG00000203414, ENSG00000203416, ENSG00000203435, ENSG00000203441, ENSG00000203497, ENSG00000203546, ENSG00000203616, ENSG00000203648, ENSG00000203706, ENSG00000203709

Factor: FOXA1 (forkhead box A1)
